hypertension; insulin resistance
Homo sapiens, Harmonizome dataset GAD Gene-Disease Associations

disease cluster belonging to disease group cardiovascular (Genetic Association Database)

Set type: disease
Association: gene-disease associations curated from genetic association studies
Measurement: genetic association by data aggregation from genome-wide association and other genetic association studies

Genes (7):
ACE, AGTR1, ENPP1, INS, PPARG, TNF, TNFRSF1B
